# autoimmune interstitial lung, joint, and kidney disease

Organism: Mus musculus
Source: Alliance of Genome Resources disease annotations
Evidence codes: IEA electronic annotation; TAS traceable author statement

An autoimmune disease that is characterized by interstitial lung disease, inflammatory arthritis, and immune complex-mediated renal disease and that has material basis in heterozygous mutation in the COPA gene on chromosome 1q23.

Associated genes (2):
- Copa (coatomer protein complex subunit alpha): implicated via orthology, IEA based on COPA (Hsa) | implicated, TAS (Copa<tm1.1Shum>) PMID:32198142
- Oas2 (2'-5' oligoadenylate synthetase 2): implicated via orthology, IEA based on OAS2 (Hsa)

Identifier: DOID:0081242
Synonyms: AILJK; autoimmune interstitial lung disease-arthritis syndrome; autoinflammation and autoimmunity, systemic with immune dysregulation; COPA-RELATED CONDITION; COPA syndrome
Parent terms: is a autosomal dominant disease; is a interstitial lung disease; is a autoimmune disease; is a kidney disease; is a primary immunodeficiency disease; is a arthritis
